microRNA set: low-density lipoprotein particle clearance (GO:0034383)
Species: Homo sapiens
Database: miEAA, GO Annotations indirect mature

microRNAs (458):
hsa-let-7a-2-3p hsa-let-7a-3p hsa-let-7b-3p hsa-let-7b-5p hsa-let-7c-3p hsa-let-7f-1-3p hsa-let-7f-2-3p hsa-let-7g-3p hsa-miR-1-3p hsa-miR-101-5p hsa-miR-106a-3p hsa-miR-106a-5p hsa-miR-106b-5p hsa-miR-1185-1-3p hsa-miR-1185-2-3p hsa-miR-122-3p hsa-miR-122-5p hsa-miR-1226-3p hsa-miR-1228-3p hsa-miR-1229-5p hsa-miR-1233-5p hsa-miR-124-3p hsa-miR-1247-3p hsa-miR-1250-3p hsa-miR-125a-5p
hsa-miR-125b-5p hsa-miR-1273h-5p hsa-miR-1277-5p hsa-miR-128-3p hsa-miR-1283 hsa-miR-1284 hsa-miR-1285-3p hsa-miR-1291 hsa-miR-1301-3p hsa-miR-1303 hsa-miR-1304-3p hsa-miR-1307-3p hsa-miR-130a-3p hsa-miR-130b-3p hsa-miR-132-3p hsa-miR-1321 hsa-miR-133a-3p hsa-miR-140-5p hsa-miR-1468-3p hsa-miR-148a-3p hsa-miR-148b-3p hsa-miR-149-3p hsa-miR-149-5p hsa-miR-152-3p hsa-miR-153-5p
hsa-miR-155-5p hsa-miR-16-5p hsa-miR-17-5p hsa-miR-181a-5p hsa-miR-181b-5p hsa-miR-181c-5p hsa-miR-181d-5p hsa-miR-1827 hsa-miR-185-5p hsa-miR-186-5p hsa-miR-187-5p hsa-miR-190a-3p hsa-miR-1911-5p hsa-miR-192-3p hsa-miR-192-5p hsa-miR-193b-3p hsa-miR-196a-5p hsa-miR-197-5p hsa-miR-1972 hsa-miR-199a-5p hsa-miR-19a-3p hsa-miR-19b-3p hsa-miR-203a-3p hsa-miR-203b-3p hsa-miR-205-3p
hsa-miR-20a-5p hsa-miR-20b-5p hsa-miR-2110 hsa-miR-2115-3p hsa-miR-212-3p hsa-miR-214-5p hsa-miR-215-5p hsa-miR-216a-3p hsa-miR-218-5p hsa-miR-223-3p hsa-miR-223-5p hsa-miR-2276-3p hsa-miR-2277-3p hsa-miR-2392 hsa-miR-24-3p hsa-miR-2467-5p hsa-miR-2681-3p hsa-miR-26a-5p hsa-miR-26b-3p hsa-miR-26b-5p hsa-miR-27a-3p hsa-miR-27b-3p hsa-miR-299-5p hsa-miR-300 hsa-miR-301a-3p
hsa-miR-301b-3p hsa-miR-3074-3p hsa-miR-30a-5p hsa-miR-30b-3p hsa-miR-30b-5p hsa-miR-30c-1-3p hsa-miR-30c-2-3p hsa-miR-30c-5p hsa-miR-30d-5p hsa-miR-30e-5p hsa-miR-3116 hsa-miR-3121-3p hsa-miR-3121-5p hsa-miR-3122 hsa-miR-3126-5p hsa-miR-3132 hsa-miR-3133 hsa-miR-3135b hsa-miR-3153 hsa-miR-3155a hsa-miR-3155b hsa-miR-3165 hsa-miR-3180-5p hsa-miR-3184-5p hsa-miR-3187-3p
hsa-miR-3187-5p hsa-miR-3188 hsa-miR-3189-5p hsa-miR-3190-5p hsa-miR-320e hsa-miR-324-5p hsa-miR-330-3p hsa-miR-335-5p hsa-miR-345-3p hsa-miR-34a-5p hsa-miR-3605-5p hsa-miR-3609 hsa-miR-361-5p hsa-miR-3610 hsa-miR-3612 hsa-miR-3613-3p hsa-miR-3617-5p hsa-miR-363-5p hsa-miR-3652 hsa-miR-365a-3p hsa-miR-365b-3p hsa-miR-3664-3p hsa-miR-3665 hsa-miR-3666 hsa-miR-3667-3p
hsa-miR-3675-3p hsa-miR-3681-3p hsa-miR-3689a-3p hsa-miR-3689b-3p hsa-miR-3689c hsa-miR-377-3p hsa-miR-377-5p hsa-miR-381-3p hsa-miR-382-3p hsa-miR-383-3p hsa-miR-3913-3p hsa-miR-3913-5p hsa-miR-3929 hsa-miR-3934-5p hsa-miR-3942-3p hsa-miR-3944-5p hsa-miR-3945 hsa-miR-3973 hsa-miR-3975 hsa-miR-410-3p hsa-miR-423-5p hsa-miR-4251 hsa-miR-4253 hsa-miR-4257 hsa-miR-4262
hsa-miR-4266 hsa-miR-4270 hsa-miR-4271 hsa-miR-4283 hsa-miR-4284 hsa-miR-4286 hsa-miR-4295 hsa-miR-4301 hsa-miR-4314 hsa-miR-4316 hsa-miR-4319 hsa-miR-4324 hsa-miR-4329 hsa-miR-4428 hsa-miR-4430 hsa-miR-4433a-3p hsa-miR-4438 hsa-miR-4441 hsa-miR-4442 hsa-miR-4443 hsa-miR-4446-3p hsa-miR-4448 hsa-miR-4453 hsa-miR-4473 hsa-miR-4476
hsa-miR-4478 hsa-miR-448 hsa-miR-4492 hsa-miR-4495 hsa-miR-4498 hsa-miR-449b-3p hsa-miR-450a-1-3p hsa-miR-450b-5p hsa-miR-4511 hsa-miR-452-5p hsa-miR-4529-5p hsa-miR-4538 hsa-miR-4539 hsa-miR-454-3p hsa-miR-455-5p hsa-miR-4638-5p hsa-miR-4649-3p hsa-miR-4660 hsa-miR-4666a-3p hsa-miR-4667-5p hsa-miR-4668-3p hsa-miR-4668-5p hsa-miR-4671-3p hsa-miR-4676-3p hsa-miR-4681
hsa-miR-4682 hsa-miR-4684-5p hsa-miR-4691-3p hsa-miR-4691-5p hsa-miR-4695-5p hsa-miR-4700-5p hsa-miR-4708-3p hsa-miR-4709-5p hsa-miR-4717-5p hsa-miR-4721 hsa-miR-4722-5p hsa-miR-4725-3p hsa-miR-4728-5p hsa-miR-4732-3p hsa-miR-4739 hsa-miR-4756-5p hsa-miR-4758-3p hsa-miR-4768-3p hsa-miR-4779 hsa-miR-4786-5p hsa-miR-4795-5p hsa-miR-4803 hsa-miR-484 hsa-miR-485-5p hsa-miR-493-5p
hsa-miR-495-3p hsa-miR-499b-5p hsa-miR-5001-5p hsa-miR-5008-5p hsa-miR-500a-3p hsa-miR-500b-3p hsa-miR-501-5p hsa-miR-5011-5p hsa-miR-502-5p hsa-miR-5047 hsa-miR-506-5p hsa-miR-5091 hsa-miR-5094 hsa-miR-510-5p hsa-miR-511-3p hsa-miR-512-5p hsa-miR-5189-5p hsa-miR-518a-5p hsa-miR-5193 hsa-miR-519a-3p hsa-miR-519b-3p hsa-miR-519c-3p hsa-miR-519d-3p hsa-miR-520a-5p hsa-miR-520d-5p
hsa-miR-520g-3p hsa-miR-520h hsa-miR-524-5p hsa-miR-525-5p hsa-miR-526b-3p hsa-miR-527 hsa-miR-539-5p hsa-miR-548a-5p hsa-miR-548ab hsa-miR-548ac hsa-miR-548ad-5p hsa-miR-548ae-3p hsa-miR-548ae-5p hsa-miR-548ah-3p hsa-miR-548ah-5p hsa-miR-548aj-3p hsa-miR-548aj-5p hsa-miR-548ak hsa-miR-548am-3p hsa-miR-548am-5p hsa-miR-548ap-5p hsa-miR-548aq-3p hsa-miR-548aq-5p hsa-miR-548ar-5p hsa-miR-548as-5p
hsa-miR-548at-5p hsa-miR-548au-5p hsa-miR-548av-5p hsa-miR-548aw hsa-miR-548ay-5p hsa-miR-548az-5p hsa-miR-548b-3p hsa-miR-548b-5p hsa-miR-548bb-3p hsa-miR-548bb-5p hsa-miR-548c-3p hsa-miR-548c-5p hsa-miR-548d-3p hsa-miR-548d-5p hsa-miR-548f-5p hsa-miR-548g-5p hsa-miR-548h-3p hsa-miR-548h-5p hsa-miR-548i hsa-miR-548j-3p hsa-miR-548j-5p hsa-miR-548k hsa-miR-548l hsa-miR-548o-5p hsa-miR-548p
hsa-miR-548t-5p hsa-miR-548w hsa-miR-548x-3p hsa-miR-548x-5p hsa-miR-548y hsa-miR-548z hsa-miR-5582-5p hsa-miR-559 hsa-miR-5590-5p hsa-miR-5688 hsa-miR-5690 hsa-miR-5697 hsa-miR-5699-5p hsa-miR-5739 hsa-miR-578 hsa-miR-593-3p hsa-miR-605-3p hsa-miR-605-5p hsa-miR-6083 hsa-miR-6085 hsa-miR-6086 hsa-miR-612 hsa-miR-6134 hsa-miR-615-3p hsa-miR-624-5p
hsa-miR-637 hsa-miR-641 hsa-miR-645 hsa-miR-650 hsa-miR-6511b-5p hsa-miR-6513-5p hsa-miR-6514-3p hsa-miR-6516-3p hsa-miR-660-3p hsa-miR-661 hsa-miR-665 hsa-miR-670-5p hsa-miR-6716-5p hsa-miR-6733-5p hsa-miR-6734-3p hsa-miR-6739-5p hsa-miR-6741-3p hsa-miR-6741-5p hsa-miR-6742-3p hsa-miR-6745 hsa-miR-6746-5p hsa-miR-6749-3p hsa-miR-6753-5p hsa-miR-6754-5p hsa-miR-6758-5p
hsa-miR-676-5p hsa-miR-6765-3p hsa-miR-6771-3p hsa-miR-6771-5p hsa-miR-6775-3p hsa-miR-6776-5p hsa-miR-6778-5p hsa-miR-6779-5p hsa-miR-6780a-5p hsa-miR-6780b-5p hsa-miR-6782-5p hsa-miR-6783-5p hsa-miR-6784-3p hsa-miR-6785-5p hsa-miR-6788-5p hsa-miR-6792-3p hsa-miR-6799-5p hsa-miR-6807-5p hsa-miR-6808-5p hsa-miR-6811-3p hsa-miR-6811-5p hsa-miR-6813-5p hsa-miR-6815-3p hsa-miR-6818-3p hsa-miR-6845-3p
hsa-miR-6856-5p hsa-miR-6859-3p hsa-miR-6860 hsa-miR-6862-3p hsa-miR-6862-5p hsa-miR-6867-5p hsa-miR-6869-5p hsa-miR-6871-5p hsa-miR-6872-3p hsa-miR-6873-5p hsa-miR-6875-5p hsa-miR-6876-5p hsa-miR-6883-5p hsa-miR-6884-5p hsa-miR-6890-3p hsa-miR-6893-5p hsa-miR-6894-5p hsa-miR-6895-3p hsa-miR-7-1-3p hsa-miR-7-2-3p hsa-miR-7-5p hsa-miR-7106-5p hsa-miR-7113-3p hsa-miR-7113-5p hsa-miR-7151-3p
hsa-miR-7151-5p hsa-miR-7155-5p hsa-miR-7160-5p hsa-miR-744-5p hsa-miR-762 hsa-miR-766-5p hsa-miR-769-5p hsa-miR-7704 hsa-miR-7845-5p hsa-miR-7851-3p hsa-miR-7976 hsa-miR-802 hsa-miR-8053 hsa-miR-8054 hsa-miR-8064 hsa-miR-8065 hsa-miR-8077 hsa-miR-8089 hsa-miR-8485 hsa-miR-873-5p hsa-miR-877-3p hsa-miR-885-5p hsa-miR-887-5p hsa-miR-892c-3p hsa-miR-9-5p
hsa-miR-92a-3p hsa-miR-92b-3p hsa-miR-93-5p hsa-miR-940 hsa-miR-944 hsa-miR-96-5p hsa-miR-98-3p hsa-miR-98-5p
